NADH dehydrogenase activity
Schizosaccharomyces pombe, Gene Ontology annotations

Catalysis of the reaction: NADH + H+ + acceptor = NAD+ + reduced acceptor.

Identifier: GO:0003954
Parent terms: is a oxidoreductase activity, acting on NAD(P)H
Child terms with annotated genes: NADH dehydrogenase (quinone) (non-electrogenic) activity (2)
Aspect: molecular function
Evidence codes: IEA electronic annotation; ISS sequence or structural similarity

Genes annotated directly (3):
- cbr1 (cytochrome b5 reductase): enables, ISS
- nde1 (NADH dehydrogenase): enables, IEA
- ndi1 (NADH dehydrogenase): enables, IEA
